microRNA set: GO0007379 segment specification
Species: Mus musculus
Database: miEAA, miRWalk GO mature

microRNAs (6):
- mmu-miR-297b-3p
- mmu-miR-297b-5p
- mmu-miR-324-3p
- mmu-miR-362-5p
- mmu-miR-3960
- mmu-miR-425-5p
